Organism: Homo sapiens
Source: DisGeNET, curated associations
Class: Finding

Associated genes (4):
- JAG1 (jagged canonical Notch ligand 1): score 0.30; CTD; 1 papers
- GLB1 (galactosidase beta 1): score 0.30; CTD; 1 papers
- SLC4A4 (solute carrier family 4 member 4): score 0.30; CTD; 1 papers
- WDR37 (WD repeat domain 37): score 0.30; GENOMICS_ENGLAND; 1 papers

Disease: Corneal Opacity
UMLS: C0010038
